Organism: Homo sapiens
Source: Harmonizome dataset NURSA Protein Complexes
Set type: protein complex
Association: protein-protein complex associations by identification of protein in complex recovered using IP-MS
Measurement: protein complex by immuno-precipitation followed by mass spectrometry

Genes (50):
DDX5 CCT8 VIM PCBP2 RELA HSPB1 NELFB CCDC25 FHL3 HSPA5 TRIP13 TOP2A HSPA8 EEF1A2 NFKBIB REL EEF1A1 NELFA PCBP1 CCDC91 TUBA1C PRDX1 TUBA3E HSPA1L HSPA1A
EIF4A2 CCNB1 RAD51 DSG1 HSPA2 FLNA HSPA6 ARHGEF5 DSP PLCH1 BEND3 TUBB2A NDRG1 TUBB4B FASN HSP90AB1 NELFE DDX3Y TUBB PHGDH TUBB6 HCFC1 DCD HSPA1B NELFCD

Set: BL8690 (ARHGEF5)
